Gene set: 15246160-table1
Species: Homo sapiens
Database: Enrichr library GeneSigDB
Study: PMID:15246160
Set type: gene signatures transcribed from tables of published papers
Resource: https://pubmed.ncbi.nlm.nih.gov/22110038/

Genes (25):
ABCC3, AC023165.1, DHCR24, EMILIN1, F13A1, FCER1G, FKBP1B, FYB1, GNAZ, GNG11, GP5, HBG2, HGD, HMMR, ITGA6, ITGB3, LGALS1, MEF2C, MPO, MVD, PPBP, PROS1, SACK1F, THBS1, TPSAB1
